# protein C-terminal leucine carboxyl O-methyltransferase activity

Organism: Arabidopsis thaliana
Source: Gene Ontology annotations
Aspect: molecular function
Evidence codes: EXP inferred from experiment; IBA biological aspect of ancestor; IEA electronic annotation

Catalysis of the reaction: S-adenosyl-L-methionine + [protein]-L-leucine = S-adenosyl-L-homocysteine + [protein]-L-leucine methyl ester. This modification occurs only at the oxygen atoms of the free alpha carboxyl group of a leucine residue at the C-terminus of the protein.

Genes annotated directly (1):
- SBI1 (Leucine carboxyl methyltransferase): enables, EXP PMID:21558554; IEA; IBA

Identifier: GO:0018423
Synonyms: protein-leucine O-methyltransferase activity
Parent terms: is a protein C-terminal carboxyl O-methyltransferase activity; is a S-adenosylmethionine-dependent methyltransferase activity
